Compound: PD226073
Species: Homo sapiens
Database: Probes & Drugs

Targets (4):
- SMN1 (survival of motor neuron 1, telomeric): biochemical pActivity 6.2
- TGR: biochemical pActivity 4.3
- GFER (growth factor, augmenter of liver regeneration): biochemical pActivity 5.32
- RAB9A (RAB9A, member RAS oncogene family): biochemical pActivity 5.85
